Organism: Drosophila melanogaster
Source: Gene Ontology annotations
Aspect: biological process
Evidence codes: IMP mutant phenotype

Genes annotated directly (1):
- Tusp (tusp): involved in, IMP (part of synaptic signaling) PMID:27888110

GO term: SNARE complex assembly
The aggregation, arrangement and bonding together of a set of components to form a SNARE complex, a protein complex involved in membrane fusion; a stable ternary complex consisting of a four-helix bundle, usually formed from one R-SNARE and three Q-SNAREs with an ionic layer sandwiched between hydrophobic layers.
Identifier: GO:0035493
Parent terms: is a protein-containing complex assembly; part of vesicle fusion
